# basal magnocellular complex

Organism: Mus musculus
Source: Alliance of Genome Resources curated wild-type expression
Aspect: anatomical structure

Genes expressed here (3):
- Sv2a (synaptic vesicle glycoprotein 2a): (TS27, immunohistochemistry) PMID:23937191; (TS28, immunohistochemistry) PMID:23937191
- Chat (choline O-acetyltransferase): (TS27, immunohistochemistry) PMID:25641263; (TS27, immunohistochemistry) PMID:12642493
- Chrna2 (cholinergic receptor nicotinic alpha 2 subunit): (TS27, RNA in situ) PMID:25641263

Identifier: EMAPA:36659
Parent terms: part of basal forebrain
